Organism: Homo sapiens
Source: Human Phenotype Ontology gene annotations

Genes with this phenotype in their diseases (2):
- SOX17 (SRY-box transcription factor 17): primary pulmonary hypertension 7 (OMIM:621248, 1/4)
- TNNT2 (troponin T2, cardiac type): dilated cardiomyopathy 1D (OMIM:601494, 2/20)

Phenotype: Incomplete right bundle branch block
Right bundle branch block (RBBB) represents an abnormality in the intraventricular electrical conduction system of the human heart, generating enlarged QRS and modified vectors on the electrocardiogram (ECG). Incomplete RBBB (IRBBB) is defined by (i) QRS duration between 110 and 120 ms in adults; (ii) rsr, rsR, or rSR in leads V1 or V2. The R or r deflection is usually wider than the initial R wave. In a minority of patients, a wide and often notched R wave pattern may be seen in leads V1 and/or V2; (iii) S wave of greater duration than R wave or greater than 40 ms in leads I and V6 in adults; and (iv) Normal R peak time in leads V5 and V6 but greater than 50 ms in lead V1. The first 3 criteria should be present to make the diagnosis. When a pure dominant R wave with or without a notch is present in V1, criterion 4 should be satisfied.
Identifier: HP:6000313
Parent terms: is a Bundle branch block
